Organism: Homo sapiens
Source: MSigDB 2026.2.Hs, GO biological process

Members (116):
- ABCA2 (ATP binding cassette subfamily A member 2)
- ACRBP (acrosin binding protein)
- ACTA1 (actin alpha 1, skeletal muscle)
- ACTC1 (actin alpha cardiac muscle 1)
- ACTL7A (actin like 7A)
- ACTL9 (actin like 9)
- ACTN2 (actinin alpha 2)
- ADPRHL1 (ADP-ribosylhydrolase like 1)
- AGFG1 (ArfGAP with FG repeats 1)
- AGFG2 (ArfGAP with FG repeats 2)
- AKAP13 (A-kinase anchoring protein 13)
- ANK2 (ankyrin 2)
- ANKRD1 (ankyrin repeat domain 1)
- BMP10 (bone morphogenetic protein 10)
- CAPN3 (calpain 3)
- CASQ1 (calsequestrin 1)
- CASQ2 (calsequestrin 2)
- CAV3 (caveolin 3)
- CCDC136 (coiled-coil domain containing 136)
- CCDC38 (coiled-coil domain containing 38)
- CD9 (CD9 molecule)
- CFAP65 (cilia and flagella associated protein 65)
- CFLAR (CASP8 and FADD like apoptosis regulator)
- CHN2 (chimerin 2)
- CNTN1 (contactin 1)
- CNTNAP1 (contactin associated protein 1)
- CSRP1 (cysteine and glycine rich protein 1)
- CSRP2 (cysteine and glycine rich protein 2)
- CSRP3 (cysteine and glycine rich protein 3)
- CYLC1 (cylicin 1)
- DICER1 (dicer 1, ribonuclease III)
- EDN1 (endothelin 1)
- EPB41L3 (erythrocyte membrane protein band 4.1 like 3)
- FHOD3 (formin homology 2 domain containing 3)
- FLII (FLII actin remodeling protein)
- FLNC (filamin C)
- GARIN1A (golgi associated RAB2 interactor 1A)
- GARIN1B (golgi associated RAB2 interactor 1B)
- GPC1 (glypican 1)
- IZUMO3 (IZUMO family member 3)
- KLHL41 (kelch like family member 41)
- KNL1 (kinetochore scaffold 1)
- KRT19 (keratin 19)
- KRT8 (keratin 8)
- LMOD1 (leiomodin 1)
- LMOD2 (leiomodin 2)
- LMOD3 (leiomodin 3)
- MAG (myelin associated glycoprotein)
- MBP (myelin basic protein)
- MIOS (meiosis regulator for oocyte development)
- MIR1-1 (microRNA 1-1)
- MYBPC1 (myosin binding protein C1)
- MYBPC2 (myosin binding protein C2)
- MYBPC3 (myosin binding protein C3)
- MYBPH (myosin binding protein H)
- MYCBPAP (MYCBP associated protein)
- MYH11 (myosin heavy chain 11)
- MYH3 (myosin heavy chain 3)
- MYH6 (myosin heavy chain 6)
- MYL2 (myosin light chain 2)
- MYL9 (myosin light chain 9)
- MYLK3 (myosin light chain kinase 3)
- MYOM1 (myomesin 1)
- MYOM2 (myomesin 2)
- MYOM3 (myomesin 3)
- MYOZ1 (myozenin 1)
- MYOZ2 (myozenin 2)
- MYOZ3 (myozenin 3)
- MYPN (myopalladin)
- NCMAP (non-compact myelin associated protein)
- NEB (nebulin)
- NEBL (nebulette)
- NEURL2 (neuralized E3 ubiquitin protein ligase 2)
- NRAP (nebulin related anchoring protein)
- OBSCN (obscurin, cytoskeletal calmodulin and titin-interacting RhoGEF)
- OBSL1 (obscurin like cytoskeletal adaptor 1)
- PAFAH1B1 (platelet activating factor acetylhydrolase 1b regulatory subunit 1)
- PALS1 (protein associated with LIN7 1, MAGUK p55 family member)
- PDCL2 (phosducin like 2)
- PDGFRA (platelet derived growth factor receptor alpha)
- PDGFRB (platelet derived growth factor receptor beta)
- PFN4 (profilin family member 4)
- PGM5 (phosphoglucomutase 5)
- PLEC (plectin)
- PLLP (plasmolipin)
- PLN (phospholamban)
- PMP22 (peripheral myelin protein 22)
- PRKD1 (protein kinase D1)
- PROX1 (prospero homeobox 1)
- RFX2 (regulatory factor X2)
- SIX4 (SIX homeobox 4)
- SLC9A8 (solute carrier family 9 member A8)
- SMAD4 (SMAD family member 4)
- SOX30 (SRY-box transcription factor 30)
- SPACA1 (sperm acrosome associated 1)
- SPINK2 (serine peptidase inhibitor Kazal type 2)
- SPPL2C (signal peptide peptidase like 2C)
- SYNPO2L (synaptopodin 2 like)
- TCAP (titin-cap)
- TENM4 (teneurin transmembrane protein 4)
- TMOD1 (tropomodulin 1)
- TMOD2 (tropomodulin 2)
- TMOD3 (tropomodulin 3)
- TMOD4 (tropomodulin 4)
- TMPRSS12 (transmembrane serine protease 12)
- TNNT1 (troponin T1, slow skeletal type)
- TNNT2 (troponin T2, cardiac type)
- TNNT3 (troponin T3, fast skeletal type)
- TPM1 (tropomyosin 1)
- TPPP (tubulin polymerization promoting protein)
- TTN (titin)
- UGT8 (UDP glycosyltransferase 8)
- VPS13B (vacuolar protein sorting 13 homolog B)
- WDR1 (WD repeat domain 1)
- ZPBP (zona pellucida binding protein)
- ZPBP2 (zona pellucida binding protein 2)

Gene set: GOBP_CELLULAR_COMPONENT_ASSEMBLY_INVOLVED_IN_MORPHOGENESIS
cellular component assembly involved in morphogenesis
Exact source: GO:0010927
